# PMC4650856-12967 2015 718 MOESM2 ESM.txt--SMAD3 SMAD3

Organism: Homo sapiens
Source: Enrichr library Rummagene transcription factors
Set type: gene sets mined from supplementary tables of open-access papers
Resource: https://rummagene.com/

Genes (175):
NR1H2, NFE2, EGR1, ALX1, FOXF2, SOX3, RARG, HSF2, CUX1, FLI1, TFAP4, PGR, AHR, BHLHE41, CDX2, GLI2, TEF, HNF1B, MYCN, FOXA1, ZNF274, ELF1, MAFG, POU1F1, GLI1,
FOXA2, TFAP2A, FOXF1, NKX2-1, STAT6, GCM1, PBX2, RORA, ELK1, NFIL3, CEBPG, MEIS1, FOXJ1, PAX2, ZBTB6, VDR, POU5F1, ATF2, NFYB, IRF1, AR, STAT1, RUNX1, TAL2, MAFK,
YY1, NFE2L1, GATA1, ATF3, STAT2, TTF2, NFIC, SMAD3, GABPA, XBP1, NR5A1, RXRB, MEF2A, STAT3, IRF3, RUNX2, HOXA4, SP3, IRF5, SOX4, NKX3-1, STAT5A, RARB, PPARG, IRF6,
NR3C1, CTNNB1, E2F3, ATF1, HAND1, GLI3, NR2F1, GABPB2, ASCL1, SOX15, TBP, GTF2A1, ONECUT1, FOXJ2, SRF, HES1, MXD1, ATF4, MYOD1, RXRA, GTF2I, BACH1, ESR1, SREBF1, CREM,
PRDM1, HNF4G, ZBTB16, TGIF1, TFE3, MAFB, CEBPB, ARID5B, FOXL1, FOXC1, TCF12, GTF2A2, PITX2, MAF, POU2F1, MYF6, STAT4, RFX1, DCP1A, SRY, HAND2, SMAD4, FOXA3, PBX3, TFAP2C,
TFCP2, TRIM28, XRN2, FOXO4, REL, SOX9, NOTCH1, RARA, PATZ1, SOX21, RUNX3, PBX1, HLF, CBFB, SMAD2, HNF1A, RELA, USF1, E2F4, E2F5, MTF1, HIF1A, TFAP2B, TCF3, ZNF263,
DDIT3, NFKB2, CREB1, E2F1, MEF2D, NR2F2, TCF7, NFKB1, PPARD, STAT5B, FOXO3, SOX8, SOX11, GATA4, REST, JUN, CDX1, RREB1, NR1H4, MYOG, ONECUT2, POU5F1B, SOX12, ZEB1, IRF2

Study: PMC4650856
